Organism: Mus musculus
Source: miEAA, GO Annotations indirect mature

microRNAs (45):
mmu-miR-1187, mmu-miR-1195, mmu-miR-149-5p, mmu-miR-15a-5p, mmu-miR-16-5p, mmu-miR-17-5p, mmu-miR-185-5p, mmu-miR-1943-5p, mmu-miR-203-3p, mmu-miR-205-5p, mmu-miR-20a-5p, mmu-miR-290a-5p, mmu-miR-292a-5p, mmu-miR-3073a-3p, mmu-miR-3082-5p, mmu-miR-3089-5p, mmu-miR-31-5p, mmu-miR-324-3p, mmu-miR-329-3p, mmu-miR-335-3p, mmu-miR-337-3p, mmu-miR-344d-3p, mmu-miR-344e-3p, mmu-miR-3473a, mmu-miR-362-3p,
mmu-miR-410-3p, mmu-miR-466a-5p, mmu-miR-466d-5p, mmu-miR-466e-5p, mmu-miR-466i-3p, mmu-miR-466i-5p, mmu-miR-466k, mmu-miR-466l-3p, mmu-miR-466l-5p, mmu-miR-466p-5p, mmu-miR-5119, mmu-miR-541-5p, mmu-miR-653-5p, mmu-miR-665-3p, mmu-miR-675-3p, mmu-miR-706, mmu-miR-712-5p, mmu-miR-7b-5p, mmu-miR-804, mmu-miR-882

microRNA set: fibroblast growth factor receptor binding (GO:0005104)
